GO term: 3-hydroxyisobutyrate dehydrogenase activity
Species: Mus musculus
Database: Gene Ontology annotations
Description: Catalysis of the reaction: 3-hydroxy-2-methylpropanoate + NAD+ = 2-methyl-3-oxopropanoate + NADH + H+.
Identifier: GO:0008442
Parent terms: is a oxidoreductase activity, acting on the CH-OH group of donors, NAD or NADP as acceptor
Aspect: molecular function
Evidence codes: IBA biological aspect of ancestor; IEA electronic annotation; IMP mutant phenotype; ISO sequence orthology; ISS sequence or structural similarity

Genes annotated directly (1):
- Hibadh (3-hydroxyisobutyrate dehydrogenase): enables, IMP (part of L-valine catabolic process) PMID:26950361; IEA; ISS; IBA; 2 more
